# Morphine Abuse

Organism: Homo sapiens
Source: DisGeNET, all sources
Class: Mental or Behavioral Dysfunction

Score 0.3 or more (7):
- CREB1 (cAMP responsive element binding protein 1)
- GRIA1 (glutamate ionotropic receptor AMPA type subunit 1)
- GRIN2A (glutamate ionotropic receptor NMDA type subunit 2A)
- MMP9 (matrix metallopeptidase 9)
- NOS1 (nitric oxide synthase 1)
- OPRL1 (opioid related nociceptin receptor 1)
- OPRM1 (opioid receptor mu 1)

Score below 0.1, mostly text-mined (1):
- NT5E (5'-nucleotidase ecto)

UMLS: C0600272
